Organism: Mus musculus
Source: Gene Ontology annotations
Aspect: biological process
Evidence codes: IDA direct assay; IEA electronic annotation; IMP mutant phenotype; ISO sequence orthology; ISS sequence or structural similarity

Genes annotated directly (8):
- Cdon (cell adhesion associated, oncogene regulated): involved in, IMP (part of cellular response to vitamin D; occurs in aorta) PMID:36609601
- Gas6 (growth arrest specific 6): involved in, ISS; IEA; ISO
- Nos3 (nitric oxide synthase 3, endothelial cell): involved in, IMP (occurs in aortic valve; occurs in cardiac valve cell; part of aortic valve morphogenesis) PMID:23583836
- Tgfb1 (transforming growth factor, beta 1): involved in, IMP (occurs in aortic valve; part of aortic valve morphogenesis) PMID:26634652; IEA; ISO
- Hey1 (hairy/enhancer-of-split related with YRPW motif 1): involved in, IDA (part of aortic valve morphogenesis) PMID:22110751
- Sox9 (SRY (sex determining region Y)-box 9): involved in, IMP PMID:20056916; IEA; ISO
- Notch1 (notch 1): involved in, IDA (occurs in aortic valve; occurs in cardiac valve cell; part of aortic valve morphogenesis) PMID:23583836; IMP (occurs in aortic valve leaflet; part of aortic valve morphogenesis) PMID:26491108
- Hey2 (hairy/enhancer-of-split related with YRPW motif 2): involved in, IDA (part of aortic valve morphogenesis) PMID:22110751

Further genes annotated to more specific terms (20):
Ahsg, Aspn, Bcor, Ccr1, Ccr1l1, Ecm1, Enpp1, Fgf23, Gata1, Grem1, Hif1a, Ltbp3, Mepe, Nfe2, Pth, Ptk2b, Rflna, Rflnb, Srgn, Trpm4

GO term: negative regulation of biomineral tissue development
Any process that stops, prevents, or reduces the frequency, rate or extent of biomineral tissue development, the formation of hard tissues that consist mainly of inorganic compounds.
Identifier: GO:0070168
Parent terms: is a negative regulation of developmental process; is a regulation of biomineral tissue development
Regulates: negatively regulates biomineral tissue development
Child terms with annotated genes: negative regulation of bone mineralization (20); negative regulation of tooth mineralization (2)
